Neuronal stem cell
Homo sapiens, miEAA, Published cell specific mature

microRNAs (7):
- hsa-miR-1252-5p
- hsa-miR-6760-3p
- hsa-miR-124-3p
- hsa-miR-7-5p
- hsa-miR-181d-5p
- hsa-miR-128-3p
- hsa-miR-107
